# regulation of keratinocyte differentiation

Organism: Sus scrofa
Source: Gene Ontology annotations
Aspect: biological process
Evidence codes: IEA electronic annotation

Any process that modulates the frequency, rate or extent of keratinocyte differentiation.

Genes annotated directly: involved in, IEA (6):
ABCA12 ERRFI1 KRT84 OVOL2 OVOL3 SGPP1

Further genes annotated to more specific terms (18):
- PRKCH (protein kinase C eta)
- NCOA3 (nuclear receptor coactivator 3)
- MACROH2A2 (macroH2A.2 histone)
- TRIM16 (tripartite motif containing 16)
- SHOC2 (SHOC2 leucine rich repeat scaffold protein)
- FOXC1 (forkhead box C1)
- ALOX15B (arachidonate 15-lipoxygenase type B)
- ETV4 (ETS variant transcription factor 4)
- DSP (desmoplakin)
- ZBED2 (zinc finger BED-type containing 2)
- ZDHHC18 (zinc finger DHHC-type palmitoyltransferase 18)
- DSG1 (desmoglein 1)
- EXTL3 (exostosin like glycosyltransferase 3)
- MED1 (mediator complex subunit 1)
- PKP1 (plakophilin 1)
- METTL1 (methyltransferase 1, tRNA methylguanosine)
- VDR (vitamin D receptor)
- NUMA1 (nuclear mitotic apparatus protein 1)

Identifier: GO:0045616
Parent terms: is a regulation of epidermal cell differentiation
Regulates: regulates keratinocyte differentiation
Child terms with annotated genes: negative regulation of keratinocyte differentiation (2); positive regulation of keratinocyte differentiation (16)
